Gene list: PMC3141289__F1
Species: Homo sapiens
Database: Harmonizome dataset PFOCR Pathway Figure Associations 2023
Description: Signaling pathway leading to signal transducer and activator of transcription (STAT)-3 activation (see text for definitions of abbreviations) (Pathway Figure Optical Character Recognition, )
Study: PMC3141289
Link: https://pfocr.wikipathways.org/figures/PMC3141289__F1.html
Set type: pathway

Genes (9):
CNTF, EGF, EGFR, IL21, IL22, IL27, IL6R, STAT3, TGFA
